# myoblast migration involved in skeletal muscle regeneration

Organism: Sus scrofa
Source: Gene Ontology annotations
Aspect: biological process
Evidence codes: IBA biological aspect of ancestor; IEA electronic annotation; ISS sequence or structural similarity

The process in which a myoblast migrates along an entire fiber to the site of injury. A myoblast is a mononucleate cell type that, by fusion with other myoblasts, gives rise to the myotubes that eventually develop into skeletal muscle fibers.

Genes annotated directly (3):
- AKIRIN1 (akirin 1): involved in, IBA; IEA
- ANXA1 (annexin A1): involved in, IEA
- MSTN (myostatin): involved in, ISS; IEA

Identifier: GO:0014839
Parent terms: is a myoblast migration; part of skeletal muscle tissue regeneration
